Organism: Candida albicans SC5314
Source: Gene Ontology annotations
Aspect: biological process
Evidence codes: IMP mutant phenotype

Genes annotated directly (1):
- SGO1 (Sgo1p): acts upstream of or within, IMP PMID:34407255

Further genes annotated to more specific terms (6):
CAALFM_C604120CA, HHT2, DAM1, BUB1, HHT21, IPL1

GO term: sister chromatid biorientation
The cell cycle process in which sister chromatids establish stable attachments to microtubules emanating from opposite spindle poles.
Identifier: GO:0031134
Synonyms: chromosome biorientation; sister kinetochore biorientation
Parent terms: is a attachment of spindle microtubules to kinetochore; part of sister chromatid segregation
Child terms with annotated genes: mitotic sister chromatid biorientation (6)
